Organism: Homo sapiens
Source: MSigDB 2026.2.Hs, GO biological process

Members (8):
EDN1 SEMA3C BMP7 FOLR1 CDC42 PITX2 EDNRA BMP4

Gene set: GOBP_CARDIAC_NEURAL_CREST_CELL_MIGRATION_INVOLVED_IN_OUTFLOW_TRACT_MORPHOGENESIS
cardiac neural crest cell migration involved in outflow tract morphogenesis
Exact source: GO:0003253
